mitochondrial DNA depletion syndrome 2
Mus musculus, Alliance of Genome Resources disease annotations

A mitochondrial DNA depletion syndrome that is characterized by childhood onset of muscle weakness associated with depletion of mtDNA in skeletal muscle, and has material basis in autosomal recessive inheritance of homozygous or compound heterozygous mutation in the mitochondrial thymidine kinase gene on chromosome 16q21.

Identifier: DOID:0080120
Synonyms: mitochondrial DNA depletion myopathy, TK2-related; mitochondrial DNA depletion syndrome 2 (myopathic type); MTDPS2; TK2-related mitochondrial DNA depletion syndrome, myopathic form
Parent terms: is a autosomal recessive disease; is a Mitochondrial DNA Depletion Syndrome, Myopathic Form
Evidence codes: IEA electronic annotation; TAS traceable author statement

Associated genes (1):
- Tk2 (thymidine kinase 2, mitochondrial): implicated via orthology, IEA based on TK2 (Hsa) | implicated, TAS (Tk2<tm1Mihi>) PMID:20940150; TAS (Tk2<tm1Mihi>) PMID:18467430
